PPARA (peroxisome proliferator activated receptor alpha)
Homo sapiens, ChEA3 tissue library, retina

Content: genes co-expressed with the factor in samples of this tissue

Co-expressed genes (300):
RAB3IP, TLCD2, BBS5, KLHL3, CTD-2245F17.3, ALDH2, TMEM192, VRK3, ACYP2, SAMD5, AMN1, RSPH3, SORL1, SLC30A4, IGSF1, CHURC1, L3MBTL4, SASH1, KCNE3, NWD1, MCF2L2, PPARGC1B, AC093642.5, IFIT1, ENPP4,
FUT3, MATN1, FGGY, ZNF791, RASGRP3, CNDP1, TFIP11, LCA5L, DSTYK, MAOB, GRAMD2A, UBOX5, CCDC148, TSPAN31, RP11-515E23.1, TMEM229B, CYP2J2, CLEC16A, NBPF19, BCO2, ELOVL7, ZNF470, ZNF264, CPQ, ASAH1,
GLDN, ATF7IP2, CFAP221, CCDC32, SYNE3, PNPLA4, PFKFB2, SBSPON, SLC7A2, SLC4A5, DNAH9, STPG1, EFCAB6, NALCN, WDR31, PGCKA1, NAV3, DNAH2, PARD6B, KASH5, OTUD7B, FTO, ADD3, ZNF568, TOR1AIP1,
FITM2, PIWIL1, ALDH1L1, ALDH6A1, PXMP4, MLYCD, NEGR1, PEX11A, C22orf39, DNAAF4, KIF6, ZNF44, CNKSR3, DNAI4, PIGP, TSHZ2, ZNF585B, CDKL5, PTH2R, GM2A, SAR1B, TMEM266, WWOX, NDUFV3, CDR2,
RGR, SFXN5, CCDC127, ZNF554, ACAP1, OPA3, TCEANC, IGSF10, SLC23A2, BCAS3, FAM149A, SLC5A5, ZNF701, ZNF396, MDH1B, SLC7A14, SCN2B, ZNF525, HLCS, CENPBD2P, HYDIN, GABRB2, ACACB, RGMA, ABCA13,
ABCG1, MANSC1, CPM, FBXO36, CALB1, ERN1, MRO, FAM153A, DRC3, ARHGEF9, CCDC91, NEK10, SEC14L3, PKD1L2, SGK3, ZNF652, RPL23AP7, SH3TC2, GRM7, NPFFR1, ZNF365, TADA2B, ECHDC2, NUDT9, RNF150,
STK3, DENND2C, TBC1D32, VPS13D, CTC-454I21.3, XKR9, LIMD1, GIPR, ZNF483, POFUT3, NIM1K, C2, RPL23AP87, CYP4V2, CXCL16, ATP1A4, CCDC13, MTCL1, ZNF780A, FEM1A, STK33, NLRC3, ADAMTSL3, LRRC57, TANGO2,
CYP17A1, OSBPL1A, NAPG, DGKB, APOC1, PER3, PPM1K, UBE2D4, LRTOMT, ACADSB, PKHD1, ZNF844, SPEF2, ARSG, ANKRD42, PIGH, HERC3, OPHN1, MYO5B, FBXO44, PKD1L1, USP46, AARD, RBM47, XPNPEP3,
PRKN, IGF1, PHLPP2, METTL25, ANKRD13C-DT, TEX9, HLA-DPB1, CERS4, ZNF626, CLIC5, CTXND1, RNLS, TAOK3, TEF, MTO1, GSTO2, AC025335.1, ABHD12B, GPR75, MOG, RNASEL, MIGA1, PCBD2, TMEM116, MERTK,
CSTPP1, ZFP92, CNBD2, LRRC63, NDUFA9, CRPPA, LYN, MAPDA, PTGR2, ACOT11, CROCC2, VAT1L, ANKRD29, RRAGD, TLR5, SEC14L6, JAK3, GPR155, CASQ1, MFAP3L, ATP13A4, COG6, AFF1, SCGB1D2, HNMT,
ABCC11, PLA2G4C, CHFR, B4GALT4, TTC39C, RINL, PDP2, RGS9, USH1G, SLC2A4, ZNF426, ARHGEF37, TDRD12, ST6GALNAC2, ARMC10, DNAH6, GARRE1, RAG1, FAM120C, MARVELD2, SLC35F4, ZNF630, PPIP5K1, PLEKHA3, FOXRED2,
TRGV9, CA5B, C2CD2L, OR5E1P, DMD, PLS1, VPS53, GAN, CNGB3, PTN, KCNJ6, CD74, LYPD5, EVA1C, ZNF229, ACTR3B, CFAP263, CCT6B, GLRA3, TECPR2, LONP2, PDE4DIP, RDH13, MROH7, KCNB1
